Organism: Homo sapiens
Source: miEAA, GO Annotations indirect mature

microRNAs (162):
hsa-let-7a-5p, hsa-let-7b-5p, hsa-let-7c-5p, hsa-let-7d-5p, hsa-let-7e-5p, hsa-let-7f-5p, hsa-let-7g-5p, hsa-let-7i-5p, hsa-miR-1180-3p, hsa-miR-1227-3p, hsa-miR-122b-5p, hsa-miR-1237-5p, hsa-miR-124-3p, hsa-miR-1266-3p, hsa-miR-1287-3p, hsa-miR-142-3p, hsa-miR-1468-3p, hsa-miR-149-5p, hsa-miR-155-5p, hsa-miR-181b-5p, hsa-miR-183-5p, hsa-miR-185-3p, hsa-miR-186-5p, hsa-miR-193b-3p, hsa-miR-197-3p,
hsa-miR-1972, hsa-miR-199a-3p, hsa-miR-199b-3p, hsa-miR-21-5p, hsa-miR-2115-3p, hsa-miR-218-5p, hsa-miR-26b-5p, hsa-miR-27a-3p, hsa-miR-27b-3p, hsa-miR-296-3p, hsa-miR-30a-3p, hsa-miR-3116, hsa-miR-3129-5p, hsa-miR-3140-3p, hsa-miR-3156-3p, hsa-miR-3186-3p, hsa-miR-323a-5p, hsa-miR-342-5p, hsa-miR-34a-5p, hsa-miR-3606-5p, hsa-miR-3617-5p, hsa-miR-3652, hsa-miR-3660, hsa-miR-3690, hsa-miR-4252,
hsa-miR-4256, hsa-miR-4257, hsa-miR-4301, hsa-miR-4426, hsa-miR-4430, hsa-miR-4433a-3p, hsa-miR-4433b-3p, hsa-miR-4447, hsa-miR-4457, hsa-miR-4458, hsa-miR-4472, hsa-miR-4476, hsa-miR-4488, hsa-miR-449b-3p, hsa-miR-4500, hsa-miR-4505, hsa-miR-4526, hsa-miR-4638-3p, hsa-miR-4647, hsa-miR-4650-5p, hsa-miR-4651, hsa-miR-4662b, hsa-miR-4664-5p, hsa-miR-4666a-5p, hsa-miR-4668-5p,
hsa-miR-4675, hsa-miR-4697-5p, hsa-miR-4740-3p, hsa-miR-4741, hsa-miR-4768-3p, hsa-miR-4786-3p, hsa-miR-4793-3p, hsa-miR-4803, hsa-miR-486-3p, hsa-miR-505-3p, hsa-miR-508-5p, hsa-miR-5089-5p, hsa-miR-510-5p, hsa-miR-517a-3p, hsa-miR-517b-3p, hsa-miR-517c-3p, hsa-miR-532-3p, hsa-miR-548ac, hsa-miR-548aj-5p, hsa-miR-548aw, hsa-miR-548bb-3p, hsa-miR-548d-3p, hsa-miR-548f-5p, hsa-miR-548g-5p, hsa-miR-548h-3p,
hsa-miR-548x-5p, hsa-miR-548z, hsa-miR-5680, hsa-miR-5700, hsa-miR-5787, hsa-miR-586, hsa-miR-605-5p, hsa-miR-6077, hsa-miR-6079, hsa-miR-608, hsa-miR-609, hsa-miR-615-3p, hsa-miR-619-5p, hsa-miR-641, hsa-miR-6501-3p, hsa-miR-6504-3p, hsa-miR-6506-5p, hsa-miR-6512-3p, hsa-miR-671-5p, hsa-miR-6719-3p, hsa-miR-6720-5p, hsa-miR-6730-3p, hsa-miR-6737-5p, hsa-miR-6747-5p, hsa-miR-6751-5p,
hsa-miR-6752-5p, hsa-miR-6756-5p, hsa-miR-6766-5p, hsa-miR-6778-3p, hsa-miR-6782-5p, hsa-miR-6798-5p, hsa-miR-6803-5p, hsa-miR-6804-5p, hsa-miR-6807-5p, hsa-miR-6812-5p, hsa-miR-6819-5p, hsa-miR-6828-5p, hsa-miR-6831-3p, hsa-miR-6835-5p, hsa-miR-6842-3p, hsa-miR-6842-5p, hsa-miR-6846-5p, hsa-miR-6848-5p, hsa-miR-6849-3p, hsa-miR-6863, hsa-miR-6876-5p, hsa-miR-6890-5p, hsa-miR-7-1-3p, hsa-miR-7-2-3p, hsa-miR-7106-3p,
hsa-miR-7110-5p, hsa-miR-7151-3p, hsa-miR-766-3p, hsa-miR-7703, hsa-miR-8065, hsa-miR-876-3p, hsa-miR-877-3p, hsa-miR-921, hsa-miR-92a-2-5p, hsa-miR-92a-3p, hsa-miR-93-5p, hsa-miR-98-5p

microRNA set: transcription export complex (GO:0000346)
